PBX1
Homo sapiens, Harmonizome dataset JASPAR Predicted Human Transcription Factor Targets 2025

pre-B-cell leukemia homeobox 1. This gene encodes a nuclear protein that belongs to the PBX homeobox family of transcriptional factors. Studies in mice suggest that this gene may be involved in the regulation of osteogenesis, and required for skeletal patterning and programming. A chromosomal translocation, t(1;19) involving this gene and TCF3/E2A gene, is associated with pre-B-cell acute lymphoblastic leukemia. The resulting fusion protein, in which the DNA binding domain of E2A is replaced by the DNA binding domain of this protein, transforms cells by constitutively activating transcription of genes regulated by the PBX protein family. Alternatively spliced transcript variants encoding different isoforms have been found for this gene. [provided by RefSeq, Mar 2011] (NCBI Entrez Gene Database, 5087)

Link: https://ncbi.nlm.nih.gov/gene/5087
Set type: transcription factor
Association: target gene-transcription factor associations predicted using known transcription factor binding site motifs
Measurement: association by computational motif search

Genes (1969):
TNFRSF8, MC5R, TPRX1, POLR2G, PRR20E, OR8K3, ADH7, CRLF2, H3C7, STAT4, H4C15, SPRR2E, OR10G6, GCNT2, EXOSC8, MMP12, PDE4DIP, PCDHA6, IRGM, ARL17B, RPL36, EGR3, EIF4EBP1, BCAS3, NUDT13,
SLCO1B1, AKR1C8, ATIC, DPRX, LCE1F, PLN, CYP3A7-CYP3A51P, RNASE9, TRIM50, FKBP6, KCNU1, TMPRSS11F, AGR2, SPNS1, GLIPR1L1, TRIM74, PCDHGA2, FXN, CXCL12, RPS21, DEDD2, SOCS4, RANGRF, IFNK, NGDN,
PNLIP, USP7, SAMD13, PRAMEF12, CLCA4, LRRC43, TECRL, SCN3A, ZNF585A, OR14L1, OR2G3, EDNRB, OR11H1, OR11H12, CLEC4C, PM20D1, PRAMEF26, SLC2A3, SP8, BPIFA3, ZIM3, OR5K3, NDRG1, OR12D1, NCLN,
CA7, GPRC5C, IFIT5, VPS4A, POLR2D, NSUN6, ARL5B, CYB5R4, PRAMEF7, ARID5B, SLC25A46, FABP5, SNTG1, GYG2, MPZ, TENT2, CD1E, TAS2R42, DLC1, FAM240B, NPEPPS, TTR, H2BC4, P2RY10, ADH1A,
MOGAT1, ACSL5, LGMN, IL17F, ABHD5, TMLHE, DEFA3, COQ5, OR2M5, SERPINA6, KCTD6, EGF, ZKSCAN2, CDH6, IARS1, RGL4, PLEKHA3, NIM1K, CLDN10, SLC22A9, KCNMB3, OR5A1, BTG4, ETV1, MICAL1,
RHOBTB1, CTAGE8, ADARB1, TLK2, KLHL38, VWF, DEFB105A, TCN1, HNRNPCL4, ASDURF, PTPMT1, KLHL10, ZEB1, ZBTB33, PNKD, ZNF618, PPIAL4E, SNAPC1, DHRS7, EXOC6, NEB, KLRF1, DDX27, CRIPTO3, NOX3,
GYPE, SMIM18, WBP11, PCNA, IL9R, HERC6, NUTM1, OR13A1, BUB1B, MEX3C, NOP10, CFAP97D2, TPGS1, NEUROD6, PRR19, KMT5C, H3-3A, RORA, MED12L, SPATA31G1, TMEM214, IMPG1, SSU72L6, CYP2A13, MGP,
TMEM71, MYOCOS, BUB1B-PAK6, RASL12, SLU7, TMEM94, SLC39A13-AS1, CTXN3, CD84, SYBU, LRRTM3, HTR1E, RBM7, DSG4, DCN, KLHL8, SLC16A12, ACTL8, CABCOCO1, UGT2B15, SPATA31D4, SPATA31D3, GPATCH2, SPATA17, OR7A5,
GTPBP10, SNX11, TRIM49D2, CA1, ZFYVE1, ACOT2, ZNF705D, TERB2, RBM33-DT, DEFA1B, DEFA1, CHMP2B, CDC73, DEFB132, CDH9, PRR23D2, AREG, TMEM52B, CCDC39, SLC48A1, ITPRID2, CIMIP1, CDH18, OR8U1, PCDHB5,
IL16, BRIP1, FDFT1, ZNF674, APOL3, KDM3A, SSU72L5, MUC5AC, NSRP1, MRPL48, FIRRM, POLR3G, PRAMEF1, PRAMEF2, GAPT, ZNF213, CLEC2D, MED6, RTN4IP1, FETUB, CYP4Z1, CLEC2A, MMRN1, KRT79, CDH12,
OR1L8, CD163L1, MTCL3, IFI27L2, NPIPB9, PRPF38B, USP43, PRKAR2B, SERPINB8, IFNW1, CLEC7A, PSMD9, DDOST, TNFSF13B, KIN, BCHE, NAT8, CCL18, NBPF19, SPATA31F1, ADGRL2, USP25, CDY2A, CDY1, OR2T10,
PDE6H, OR8G1, FKBP7, OR10H4, STARD10, TNFAIP6, CALN1, GPR15, BAG3, ABCA10, CRK, TM4SF5, TAF11L13, HSD17B6, PRSS51, UNC93A, SLC18A1, CDH17, C8A, ZNF546, EEF1B2, LOC100996750, CHGA, NDUFS1, RAD51AP1,
EMCN, GRID2, GARIN2, FERRY3, LHFPL2, SLCO1B3, IL9, GUCA1ANB-GUCA1A, LDB2, G6PC1, HEMK2, IGFBP2, C4BPA, WDR41, SBDS, DNAJB13, STARD5, LSG1, SEPTIN8, TAF11L3, RMI2, EDN3, FAM153A, CREB3L4, PRPF38A,
BANP, KIF20B, AKR1C1, RAB37, TMPRSS4, LRRC17, PPIAL4A, RBMXL2, PPIAL4C, OGFOD2, LRRC66, RPL17-C18orf32, ITGA4, EIF3F, CYP4A22, SLC5A12, GPATCH1, RSL24D1, ITPR3, ALDH9A1, PYY, CD200R1, RAB7A, GADD45GIP1, NAGS,
CACNA1C, IPCEF1, CEACAM6, CILK1, ZNF143, ABCG2, RNF138, NAA16, DDX42, ALDOB, IAPP, MDFIC2, OPN1MW3, RPS6KA1, TCEANC2, ZNF234, SYCP3, DIO2, OR9H1, CTSA, TRAPPC3L, CD28, LSM6, ATP6V1E1, FAM156B,
OR4Q3, HSPA1A, DCAF11, IL1RAPL1, OR5I1, FPR3, TET1, LIMS3, PCDHA4, UBQLN2, LPL, SLC12A3, NR1H4, HPGDS, INSYN2B, AGPAT5, OR52D1, TAF11L12, RFPL1, OR2L13, COX7B2, NIPAL1, SUCO, AFF1, KBTBD13,
LRRCC1, POLR2J3, CASD1, CBR3, KLHL15, ZFP42, SERPINA9, LANCL2, CRLS1, FAM178B, GOLGA6C, EPYC, SGCA, XPA, MRO, LIPN, PTPRC, ACMSD, SPATA7, GLRX5, CLCA2, LPA, POLR1B, KAT8, RIT2,
GBP7, MECR, MSANTD3-TMEFF1, PCDHA7, SELENOI, MELK, OR8S1, PCNX4, QSER1, HSFY1, SPX, DOLPP1, LIPI, RBM14-RBM4, FOXN3, MSTN, LYRM9, OR2L8, BORCS7, FATE1, ABCA13, ADAMTS19, TUBB4B, TAS2R9, REG4,
SNIP1, SSU72L3, KLF5, ARHGAP29, CHRFAM7A, OR5AS1, EVI5, TRIM43, OR13D1, MOCS2, OR6C76, PRPS1L1, ARPC3, THBS2, DPP9, SYNPO2, UGT2B10, ATAT1, VTCN1, ATXN7L3B, OVCH2, CPB2, IGSF5, WDR45, TM9SF4,
TMEM154, KRTAP21-1, CCR6, CCR5AS, GADD45A, PLEKHS1, SEC22B, ABCA12, TJAP1, ZNF587, SLC35D2, MBD4, SOAT2, BPNT1, SUPT7L, RNF7, GLRA3, EPS8, CIITA, MRPL51, DEFB103B, CCNG1, ARID4A, MRPL30, FRK,
NCAPD2, KGD4, RAB3C, KLHDC2, PXYLP1, RFPL4A, HOXA2, STAMBPL1, MPP2, CYP7A1, PRAMEF6, MDH1B, MSI2, VAMP8, IFIT2, KRTAP22-2, FASTKD2, UGT1A10, FCER1A, CMC4, EPX, ZNF215, LCE2B, ANKRD30B, TCEAL6,
PRAMEF4, ALG1L2, RBM11, CHORDC1, UBE2E3, SCPPPQ1, TPD52L1, ANKRD55, SENP8, LILRB1, CPNE8, GTF2IRD2B, DNMT3B, THG1L, PCP4L1, EMID1, VN1R1, MBD3L2B, AIRIM, FKBP14, EPG5, DAB2, CDH19, ZNF532, STRIP1,
CYTIP, OR7A10, POLA1, C1QTNF3, RARS2, ORC3, ATF7IP, SMCP, DLGAP5, SPANXN1, USP17L8, PSD4, KRTAP20-2, LY86, TAF6L, LRIT3, BAZ2B, TMEM38B, OR10AG1, YJU2, CT47C1, HLA-DQB2, GSTA3, USP17L2, USP17L7,
SPINT4, OR5A2, TMEM74, SIRT5, TMPRSS11A, PIK3CG, IDO2, ZNF575, SRP72, ASB5, TNFRSF11B, VEGFD, TASL, MSR1, GJE1, IMPACT, FLG2, RNASEL, AIFM2, CUL4A, RGS9BP, NXPE2, TIMD4, METAP2, ERVV-1,
KRTAP3-2, PRDM9, OR5D18, GFI1B, PCDHGB4, ERMARD, HEXB, CFHR5, DYNLT2, CR1L, HSD17B11, MORC1, SLITRK6, CHD1L, MTX3, SUSD6, ACTL7A, ADHFE1, LIPC, SLC9A1, SLC9A9, SEMA3C, NPIPB6, OR10X1, THBS4,
MAP2K5-DT, ERCC1, OR5D16, CLRN3, HSFY2, MEI4, L3MBTL3, CNEP1R1, RAMACL, OTP, GPR65, HLA-DOB, DEFB119, OR13C3, TSEN15, LYVE1, RIMBP2, OR2B6, SLC26A3, ZNF630, PCBP2, GRIPAP1, MS4A3, CALHM6, EDC3,
ZNF547, DEFB125, KRTAP4-9, SLC10A5, C1D, UMOD, MYH13, ZUP1, OR8G3, ACSS3, TPCN1, CTAGE9, CTAGE6, FOXG1, KNSTRN, SMIM10L2B, OR4K14, HPR, DUSP6, FLAD1, XAGE1A, DRC10, XRCC3, DAW1, HPSE2,
POF1B, COIL, ZNF670, KAZN, KCNJ16, C4BPB, POLI, SLC25A21, PPIP5K1, GHRH, DDR2, ARHGEF3, UCP2, TEX101, RFLNB, FCRL4, MAPK6, VWA3A, RASGRP3, ZNF474, TSACC, AMER2, GPRC5A, PLSCR4, NUGGC,
NOL6, OLIG1, CRISP1, SMN2, SMN1, DRC3, ZNF475, DIAPH2, RIBC1, AMN, RCE1, DAZL, OR10W1, COPB1, YY2, CCDC60, OR5K2, RBBP9, HNF1A, FPGT-TNNI3K, CLDN14, OR10H3, CALHM5, KRTAP5-11, MATN2,
DNAJB2, MAGOHB, QRSL1, UNC45B, ARAP1, CAPN1, CCDC171, SLC38A2, SH2D4B, OR6C74, OR5AK2, SLC19A2, PFKFB2, COL15A1, OR51D1, FAM184A, FCRL5, ING3, PAPOLG, ABCC10, ADA2, CFAP73, OOSP4A, MRPL13, KRTAP21-2,
PSMA7, ZFYVE16, AP3S1, NUDT19, FAM229B, LAMC2, RUNDC3A, ANKRD26, MAGEB18, BNIP1, FRMD7, RGS20, RNF183, NTS, SAGE1, PDSS2, EXD1, WIF1, MARK1, SOS1, OR4D5, EMP3, PARD3, GLYATL1, ZFP69B,
SERPIND1, ZMYND11, ACSM5, ZNF534, CLCA1, SPACA5B, NCAM1, OR52I1, VIPR2, SPINT2, CD36, LRTM1, RBM33, NMUR2, INTS8, PRAMEF5, PTCD1, RNF4, TRPV5, GYPB, SNX1, RALYL, ROBO1, KRTAP10-11, HNF4G,
HINT3, PXDNL, PCDHB11, PYDC1, CDS2, ALG10B, LSM12, OR52E1, SNRNP35, OR6N1, ELOA, ATP5MF, CIAO2A, ODAD1, ATP5MF-PTCD1, ANKFY1, PROS1, ARL13B, PTPN22, TMED2, FRAT1, RAB40A, IL12B, ARHGEF9, ST8SIA4,
CRYGB, NDUFV2, TRDN, RLN3, RPP30, CHRNG, MVK, CFHR3, APOBEC4, OR7D2, ASB7, APOBEC3F, DNAAF11, FAM236C, SAMSN1, SERPINB6, PCM1, VNN2, KRTAP20-4, MRPL42, OR9Q1, NCK2, MED12, OR2J2, COX7A2,
KNL1, GARRE1, INTS6L, CT45A10, IFIT1, ACE2, MFSD1, FDXACB1, POLR3E, MIA3, CREB5, MED21, OR4N4, OR4N4C, TMEM59, CHST11, LRR1, SLC25A48, ZFHX3, TMEM125, PCDHGC4, MAMDC2, ANTXR2, CEP97, DMBT1,
CALD1, NMS, ERI1, MLC1, GPR22, FAM3D, TBL1X, PTPN11, CYP3A4, CCDC157, PPFIBP1, LGI1, UMPS, CCDC88A, OR6C70, SF3A1, ARFIP1, RPF2, ARMC8, TLCD5, SHISAL2B, COX7A2L, STXBP5L, GP2, DNAAF3,
FABP1, SCARA3, PAQR9, P2RY12, PTPRZ1, U2SURP, GPR107, UGT2B28, TLCD3B, DEUP1, AGXT, IL1A, OR2L3, MAB21L2, MED13, AMBRA1, MAGEB10, OR7C1, CD44, SDR16C5, CHMP7, HLA-G, SLC25A38, KMT2E, HPS1,
EFCAB13, PBK, HADHB, TBC1D10C, PRKD1, FZD6, RHAG, ADH1B, ENPP5, SAP18, ACR, ICE1, CWC27, MYH1, LINGO2, OR4A15, MED30, ZBTB5, RANBP6, CYB5B, VDAC3, ZNF519, IFNG, TCAF1, GABRA2,
PELI1, H2AC1, APBB2, KIF18B, GCLC, APOBEC1, IBSP, GOLGB1, ZNF627, ELOF1, ZNF7, PHC1, COL28A1, GALNT15, ALG13, KIAA0319, CSE1L, CCDC148, PKP4, ECT2, OR5P3, CDC7, CD47, POLR2K, FBXO28,
PACC1, DEFB109B, FAM135A, KCNT2, NUP214, ZC2HC1C, CAB39L, BRPF3, STC1, TAL2, TIMM23, SCYL2, NDP, TAFA1, SMIM30, SEC61A1, OR13G1, ZIM2, GSTA5, CAPZA1, OR14K1, SMTN, PEG3, TYRP1, DUSP19,
SLC35G1, CCNT2, CNTN1, SMPX, KYAT1, PATJ, LY6S-AS1, CADPS2, IL21, ALKBH1, PKIA, BCL2L1, AP3M2, TMEM161A, P2RX7, LYZL4, SP2, KIAA0408, SLIRP, CEP290, TREM1, OR2A25, RPS10, GDF15, MON1B,
ANAPC16, IFNA16, GNGT2, YAE1, KICS2, H2AC19, GLRB, SPANXA2, CNTD1, NAP1L2, RPL35A, IGFN1, BMP4, OCSTAMP, METTL25, CA14, USP54, COA3, ERMP1, UBP1, NME9, BLK, HUWE1, ZNF491, SPANXB1,
GGCX, OR52E4, AP1AR, GABRR3, PRAMEF11, SMIM23, CDR2L, ZNF212, CCDC86, MUC22, ZNF556, VRK1, PIBF1, FAM167A, GPR75, PIGC, MYOT, GTSF1, LORICRIN, ARMH4, OTULIN-DT, RAB3GAP1, EPB41L5, WDR17, ALDH3A2,
LYPD5, DEFA4, SCGB1D2, NODAL, OXSM, DCLK2, BSCL2, RBMXL3, SPZ1, ACSM2B, LOXL2, ATOX1, TAS2R8, IMP4, EML1, MBD3L4, PCDHB4, TSG101, CHAMP1, RP1L1, ZNF283, IFNA2, FOXD3, SAA4, UFL1,
VMA22, CYFIP2, OR10S1, ANKFN1, SCGB1D1, LYG2, OR8H1, SULT1C3, SPDYE2B, KLHL25, MRGPRX1, GAD2, RFTN2, CACNG1, TRA2A, PBOV1, OR6Y1, ZNF814, TRPC6, GLYAT, SPINK1, HABP4, SPDYE1, SPDYE2, TRIM64,
RPL18, XAGE2, COMMD3, TRPC1, KDSR-DT, RFPL4AL1, PSMB9, ZNF302, USP17L3, GDPD2, SAMD9, OCIAD1, MAN2A1, TFCP2, ARSK, SLC10A2, ITGB1BP2, BRI3BP, ZNF554, PRL, OR4K3, SCGB2B2, DUXB, FAM180A, TMEM212,
STXBP5, OCLN, MYPN, LPIN3, CNIH1, SPRR2F, PPP1R2B, SKIC3, GARIN1A, SPMIP11, DYNC1I2, SPATA16, INPP1, SLC4A5, SOD1, KLF7, TTYH2, GEMIN7, TMEM45A, CD34, KHDRBS2, SLC2A11, MORN2, DHX57, ATP11C,
MYT1L, ZNF770, ESR2, RNF182, SHROOM3, POLG2, RCAN2, DEFB108B, ATP5PB, PPT1, BCL2, GLB1L3, KIAA1210, HAVCR1, CLRN1, ATP2C1, SLC13A1, PLRG1, HBE1, MBOAT4, GPATCH2L, HSPB7, OR51F1, HNRNPH2, ACAD9,
STK35, OR52J3, DTNA, EIF5, HAUS8, GABRA1, XCL2, COL19A1, OR51B5, STX19, HBG2, GRAMD1C, RETREG2, ENTREP1, FMC1-LUC7L2, OR52N4, CYP4X1, ZNF83, CCDC180, CERS6, SFI1, PARL, UBB, COL5A2, SGMS2,
OR2B11, CLCN4, OR2G6, EIF1, MCM9, VIM, FGGY, NDUFC2, MRPS30, JADE3, ZNF223, NFIX, NPY4R2, SMIM35, CDCA8, PCDHGA7, HSD17B4, CPA2, RAD51B, TFAP2E, IREB2, APOL4, FGF5, MPP7, DDX20,
CPB1, TGFBR1, ZNF559, PSMC1, TM4SF4, RAB9B, OSBPL1A, PTP4A1, FRY, GPSM2, ZNF559-ZNF177, GPX2, SLC17A1, OR8J2, SMIM20, MAN2A2, FGF14, BNIP3L, NABP2, OR4X1, OTOL1, VSX1, MAGED2, VPS26B, RAB21,
TACC1, HYAL4, MRPL41, GJA1, OR8D1, SYK, THBS1, TRPC7, OTULINL, CATSPERT, DLEC1, PLA2G5, OR2T33, GPR149, DEFB135, DCK, NREP, NSUN3, TFAP2B, KIR3DL2, PRSS58, PFKFB1, FAM181A, PLXNA4, PRAMEF8,
OR51L1, NRBF2, KCNJ5, CCDC61, PCDHB7, VANGL2, ACTG2, TBX22, TELO2, CD46, ARHGAP15, HNRNPCL1, HNRNPCL3, ARID1B, CBLIF, DHFR2, REELD1, TAF11L2, BEX5, ZNF300, LEUTX, SULT1E1, COPS3, PATE4, RFC5,
ZSCAN4, PLSCR5, PRPF4, ARMCX5, USP33, OR5AP2, RNF141, CDC26, XPO7, CEP44, UBE2NL, DEFB106A, ZNF185, FBXO8, ADH1C, ABCF1, OR6C65, RWDD1, CD163, SPAM1, RFT1, IL36G, GPHN, ARMCX5-GPRASP2, GPR34,
SULT1B1, H1-4, REXO5, H2AC14, PCSK1, ZNF417, LSM4, PAGE5, ZFYVE21, PCDHA12, CDH15, WDR44, CNKSR2, DHDDS, TMEM132E, MRPL47, SLC24A5, DCSTAMP, MMP8, ZC2HC1A, IL33, TLN2, NDUFB5, SLC44A2, STX8,
KIF24, MROH2B, BRMS1L, DIRAS3, RPLP1, GPR137B, TINAGL1, SRFBP1, DHDH, TXLNB, NEO1, VSX2, DTX4, SPDYA, PIM2, CFAP52, SMC3, SCAMP3, SPRR2A, A4GNT, NFIA, ALPG, MRNIP, SCYGR6, CFB,
UPK1A, ELP5, GPR152, ABCB4, EPGN, UNCX, CEP192, THOP1, ZSCAN16, PSMD6, GOLPH3L, BRDT, KRTAP19-3, BDH1, TBPL1, SLFN12L, ACAD11, FUT5, IL36RN, APOL6, LRRC39, MYOZ2, TMEM81, NLRP4, G6PC2,
FAM110A, BDNF, CCDC68, TCF7L2, CASP7, OSGIN2, SCN2A, ADGRE2, PANX3, IL31RA, SLAMF1, LEKR1, PKHD1, SHPRH, ARMC7, CAPN2, PYM1, NBDY, H2AC11, OR4F29, OR4F21, CTSV, FGB, EXT1, SPRED1,
ZNF596, OR7E24, UHRF1, RBAK-RBAKDN, SLC13A3, RGS18, ZC3H13, TXNIP, RAP1B, ATXN1L, STOX1, MMP9, ALDH2, BCAS2, ZBED2, LRRC3B, SSX3, USH2A, ESD, TECTB, GPAT2, SEC24B, PDZK1, ARRDC5, SLC3A2,
GUCY2F, OGN, FAM156A, PQBP1, TNKS, FILIP1L, OR4F16, E2F7, OR52H1, KLRC2, ZMAT4, SRSF5, TRIM66, ERVFRD-1, CDC37L1, S1PR4, LEPROTL1, UBTFL1, CEP89, RDH8, APOBEC3H, SF3B5, PHF14, GBP4, FAAP24,
ACOD1, TMSB15C, PPP3CA, KLHDC1, RIMKLB, RABGEF1, SMIM10, PTH2R, OR5W2, MIEN1, TLR10, HKDC1, BPIFB4, ZNF366, FHAD1, BARHL2, MGST3, PRSS54, SPECC1, DDX6, CCDC28A, SULT1C4, TOMM5, ANXA7, JAM2,
SNX12, MYRIP, SEC16B, SMCO2, PCDHGA11, KIF23, EDDM3A, PLEKHB1, SIRT4, TMEM191B, DCBLD1, RFESD, AGTR1, PPP2R5A, SEMA3A, GINS3, RFXANK, CYP21A2, COL24A1, PRRC2B, ZAR1, USP5, H2AP, OR1S1, TSPAN13,
HNRNPA1, PDCD1LG2, EPHA3, CBX5, NIPBL, CAMKMT, GABRB1, ZNF701, SEH1L, PREPL, KRTAP6-3, OMD, SCP2D1, AK4, IPO7, OR10G4, OR10G7, CYGB, GRPR, CYSTM1, TMEM140, TGFB2, FABP2, CSMD3, GPR52,
CHRNE, TOM1L1, ENPP7, TAS2R7, ARHGDIB, LRP1B, PPP2CB, GTF2E2, ASIC4, PDPK1, TUBA4A, TRPA1, CYP2C8, PI4KB, KRR1, UNC5D, CLEC1A, BCL2L15, RPS4Y2, MESP2, VRTN, MUC7, GLO1, TMEM207, CYP1A2,
CTAGE1, ABCD4, MS4A6A, SLC10A6, STOML1, GNRH1, GABPA, BAAT, CA9, THRSP, FBLN1, PML, AVEN, EPB41, ZBTB42, SERPINE3, OR4K15, IFITM3, GLS2, TMEM225, TRIM63, LCA5, RHOBTB2, OR6C6, OAF,
L2HGDH, CTNNBL1, ORC5, TEX2, DTD1, MALRD1, BZW2, HPS3, DMAC2L, MINAR2, TAF11L7, TAF11L6, TAF11L4, ITGA6, DDIT3, ZW10, ABLIM3, EFCAB10, MNDA, NCOA4, ATP10B, FXR1, ITGB6, TRAPPC8, TRIM6-TRIM34,
TTC14, MTUS2, BMS1, NIT2, DVL2, MCTS1, BTNL3, UBQLNL, COPS7A, SEMG2, PRAMEF15, KIR3DL1, JPH3, LRIG3, LANCL1, MAGEC3, WFDC11, OR52A1, ANK3, DSCAM, ABCA6, ETV5, HMG20A, TAX1BP1, IL6R,
COPG1, TRIM42, OR4C12, TMEM72, ZSCAN26, SLC39A2, ZNF180, MTERF2, GIMAP2, FBXO6, CCZ1B, ARHGAP33, HMSD, TBX15, PRSS48, RAD23B, FPR1, ZCWPW2, MLPH, UGT2A2, MYH16, CGNL1, KRTAP6-2, ABCB11, RBPMS,
SMTNL1, VASP, PAPOLA, TMEM126A, HEY1, PRPSAP2, RTL3, PRAMEF33, PPDPFL, H2AC7, BHLHA15, DRC7, PATL2, BOC, BCL6, SPDL1, CLEC1B, TRIM2, CDH26, HSPA4L, KCNV1, IGF1, AADAC, TIPE2, ALKBH3,
CCL16, OR4A16, TREH, KIAA1328, TMEM67, PKHD1L1, SYNE2, B2M, VWDE, FICD, TRMT2B, ZNHIT3, NFATC2IP, OR3A2, TAF2, PAPPA, DUT, EPN2, ZNF292, UQCRB, PTPN4, RGPD5, TGM3, HUNK, MAP4K4,
SORD, EYA3, FXYD1, IL23R, SLC27A1, FOLH1, ITPRIPL1, TMEM39B, OVCH1, GRN, ACOT12, IL2RG, CDK12, TUSC3, DRGX, ANKK1, METTL22, TJP2, OR1L4, ZSCAN25, F7, PRAMEF20, ADAMTSL5, TNFAIP8L2-SCNM1, ATG12,
SLC25A45, CASP3, OR2B2, CAPNS2, OR5K1, NDST1, CTHRC1, AKR1C2, MTBP, IGFL3, CUL4B, GRHL2, ZACN, RNF11, HRH4, COL4A6, COL4A5, ZNF852, PUF60, ZNF98, MTHFD1, PCDHB16, PRRG4, KLRF2, LECT2,
PCK1, PYROXD1, UNC80, INSIG2, NKAP, DDIAS, OR2T6, ETAA1, FZR1, MIDEAS, TRIR, H2AL3, VXN, OR1R1, GOLGA8B, CT45A7, GPR142, ANKDD1B, DCT, RGS5, LHX8, WWP2, ACOT11, COPS6, SERPINA2,
BUB3, ITSN1, POLR3K, TAS2R50, HHLA1, PREX2, OR6P1, POC1B-GALNT4, OR5T2, FOXP2, SPAG11A, MANEA, AZIN2, RAD21, PAFAH1B1, KCNJ15, EIF3C, GALNT18, CCNC, GREM2, KRTAP12-1, CLCN3, RRP1B, LARP4, MCOLN3,
F9, WWTR1, OR7A17, KCNE2, EIF4G1, HPGD, RPL32, ZNF791, BRINP2, OR4K1, PSMC5, OR2AG2, TMF1, WTAP, MRPL50, PPP1R1C, CCPG1, PAICS, PARP8, NOTO, NR1H3, PTPRD, MAP1LC3C, REXO2, INO80C,
OR2J1, MTMR9, SNRK, FURIN, PNPLA1, TMEM190, ASB2, SLC1A3, FMO4, SEC62, TUBGCP4, KIFBP, TOGARAM1, LINS1, ATP23, PIERCE2, MTRFR, NUDT4B, ADAM18, RAB6C, OR4D2, ZNF516, GRIA4, APOBEC2, CHRNA1,
ZNF331, ALKBH7, TCEANC, SUPT20H, OR1B1, FAM47B, FUT9, SQLE, LYZL1, GRIK5, PPP1R36, CSTF1, SETD9, TLN1, DGKB, DLX4, HECTD2, TBR1, LUC7L2, GFRA1, COQ10B, TARP, PIGT, OR4N2, ACOT6,
ISOC2, GAS1, CALCA, CDK7, HAPLN1, RB1CC1, TLR7, ST3GAL5, NPIPB3, NPIPB4, TOR1AIP1, CMKLR1, PROX1, LELP1, FMO5, NHLH2, MACIR, CENPVL1, DDX59-AS1, ROCK1, SNCAIP, TAAR9, WDR49, OR10J1, SLC24A4,
GEMIN2, PRDX5, LGALS3, RASSF9, HBD, RPE65, DNALI1, ZNF594, NAMPT, TRIM68, PELI2, KIF5A, SPATA46, RNF128, SST, RPS29, UGT2B11, OR6C1, RPL15
